Organism: Saccharomyces cerevisiae S288C
Source: Gene Ontology annotations
Aspect: molecular function
Evidence codes: IDA direct assay; IGI genetic interaction; IMP mutant phenotype

Genes annotated directly (1):
- STE2: enables, IDA PMID:2161538; IMP PMID:6360378; IGI with GPA1 PMID:9742115; IGI with STE18 PMID:9742115; 2 more

GO term: mating-type alpha-factor pheromone receptor activity
Combining with the mating-type alpha-factor pheromone to initiate a change in cell activity.
Identifier: GO:0004934
Parent terms: is a mating-type factor pheromone receptor activity; is a peptide pheromone receptor activity
